Organism: Homo sapiens
Source: Gene Ontology annotations
Aspect: molecular function
Evidence codes: IDA direct assay

Genes annotated directly (1):
- TDP2: enables, IDA PMID:22908287

GO term: tyrosyl-RNA phosphodiesterase activity
Catalysis of the hydrolysis of a 5' tyrosyl-RNA phosphodiester bond between a protein and RNA. In picornaviruses, this covalent bond connects VPg, a viral-encoded protein essential for RNA replication, to the 5' end of all nascent picornavirus genomes; it is cleaved from viral RNA prior to its engaging in protein synthesis.
Identifier: GO:0036317
Synonyms: unlinkase activity; uridylylpolynucleotide-(5' P->O)- tyrosine phosphodiesterase activity; VPg unlinkase activity; Y-pUpN PDE activity
Parent terms: is a phosphoric diester hydrolase activity; is a catalytic activity, acting on RNA
